Gene set: 16166618-SuppTable3
Species: Mus musculus
Database: Enrichr library GeneSigDB
Study: PMID:16166618
Set type: gene signatures transcribed from tables of published papers
Resource: https://pubmed.ncbi.nlm.nih.gov/22110038/

Genes (1495):
Erg28, Sptssa, Card19, Gucd1, Lgalsl, Ak8, Rgcc, Dipk2a, Stra6l, Vwa8, Shcbp1l, 1700020N01Rik, Acsbg3, 1810014F10RIK, Kdf1, Coa6, Ifit1bl2, Tmem238, Knop1, Cipc, Slc52a3, Katnbl1, 2510009E07Rik, Rexo5, 2610524H06Rik,
Prxl2b, Resf1, Dmac1, Rmc1, 4833420G17Rik, Tmem243, Slc35f6, Uvssa, 4933430I17Rik, C2cd5, 5730507C01Rik, Zfp1008, Fam234b, Nol4l, Fam217b, Clmp, Ndnf, Coxfa4l3, Aarsd1, AB124611, Abcb1a, Abcb1b, Abcg1, Abcg2, Abhd12,
Abhd15, Abhd5, Abhd6, Ablim1, Abtb2, AC102249.1, AC102786.2, AC104889.1, AC118721.1, AC121866.1, AC124432.1, AC124681.1, AC125202.1, AC125535.1, AC130277.1, AC130714.1, AC133159.1, AC134463.1, AC140349.1, AC141567.1, AC148011.4, AC152453.1, AC154586.1, AC154781.1, AC161518.1,
AC161876.1, AC165425.1, AC171108.1, Acaa1a, Acaa1b, Acbd6, Acer3, Aco2, Acod1, Acot1, Acp3, Acp5, Acsl3, Acsl4, Acss1, Acvr1b, Acy1, Ada, Adam19, Adam22, Adam8, Adamtsl5, Adarb1, Adgre5, Adgrg6,
Adgrl3, Adhfe1, Adipor2, Adrb1, Adrb2, Afp, Aga, Agap1, Ahcyl1, Ahcyl2, Ahnak, Ahnak2, Ahr, Ak1, Ak2, AK3L1, Akap8, Akna, Akr1b8, AL606904.2, AL606909.1, AL607072.1, AL645851.1, Alcam, Aldh1a2,
Aldoc, Alg1, Alg2, Alox5, Alox5ap, Als2, Amigo2, Amotl1, Ampd3, Amz1, Ang2, Angpt2, Angptl2, Ank, Ank2, Ankrd11, Ankrd33b, Ankrd44, Ankrd55, Anln, Anpep, Antxr2, Anxa3, Anxa4, Anxa8, Ap1s2,
Ap4m1, Apbb2, Aph1c, Apol7c, Aqp9, Arap2, Arg1, Arhgap10, Arhgap26, Arhgap30, Arhgap31, Arhgap6, Arhgap9, Arhgef2, Arhgef3, Arid2, Arid5a, Arl13b, Arl2, Arl4c, Armcx2, Armcx3, Arnt2, Arrb1, Arrb2,
Asgr2, Asph, Nat8l, Asprv1, Ass1, Asxl1, Atg4c, Atp10a, Atp11c, Atp1a3, Atp2c1, Atp6v0a1, Atp6v1a, Atp6v1h, Atp8a1, Atp8b4, Atrnl1, Atxn1, Atxn10, Atxn7l1, AW549877, Axl, Map3k20, B3galnt1, B3gnt5,
Treml6, B4galnt1, B4galt6, B630019K06Rik, Baiap2, Basp1, Batf3, Baz1a, BC013712, BC016423, BC017612, BC028528, Bcap31, Bcl2, Bend6, Bex1, Bid, Blcap, Blmh, Blnk, Bltp3b, Bmf, Bmp2k, Bmx, Bok,
Brpf1, Btbd3, Btg2, Bub1b, Bzw2, C130050O18Rik, C1qa, C1qb, C1qc, C2, Neurl1b, Peak1, C230096C10RIK, C3ar1, Cracd, C5ar1, Cabin1, Cacna1a, Cacna1d, Cacnb3, Cadm1, Cald1, Calu, Camk1d, Camk2d,
Camk2g, Ca13, Ca6, Card11, Cask, Cass4, Cbfa2t3, Cblb, Cbr2, Ccdc122, Ccdc47, Ccdc82, Ccl12, Ccl17, Ccl22, Ccl24, Ccl8, Ccl9, Ccnd1, Ccnd2, Ccpg1, Ccr5, Ccr7, Cd109, Cd177,
Cd2, Cd200, Cd209e, Cd300a, Cd300lb, Cd300c2, Cd320, Cd36, Cd37, Cd38, Cd40, Cd47, Cd52, Cd59a, Cd86, Cdc25b, Cdc40, Cdc42bpg, Cdc42ep3, Cdk12, Cdk14, Cdk18, Cdkn1b, Cdkn2a, Cdon,
Cdr2, Cdyl, Ceacam10, Ceacam2, Celf2, Celf4, Cenpv, Cep120, Cers5, Cfh, Cfl2, Chac1, Chac2, Chchd10, Chchd3, Chd5, Chi3l1, Chil4, Chid1, Chn2, Chpt1, Chst11, Chst15, Chsy1, Cib2,
Cibar1, Cidec, Cisd1, Cited4, Ckap4, Clca1, Clcn5, Cldn1, Clec4b1, Clec4d, Clec5a, Clec4n, Clint1, Cln5, Clstn1, Clu, Clybl, Cmklr1, Cmtm7, Cnn2, Cnn3, Cnrip1, Cntrl, Col24a1, Col4a1,
Col4a2, Comp, Copz2, Coq7, Coro1a, Coro6, Cox6a2, Cox6b2, Coxfa4, Cpeb1, Cpne2, Cpne5, Cpq, Creb3l1, Crebzf, Creld2, Crispld2, Crtap, Cryz, Csf1, Cspg4, Cstb, CT025531.2, Ctcf, Ctla2b,
Ctnnbip1, Ctsb, Ctsc, Ctse, Ctsk, Ctsl, Ctsz, Cttn, Cttnbp2nl, Cxcl16, Cyb561, Cyb561a3, Cybb, Cyp2j6, Cyp4f16, Cyp4f18, Cyth3, Cytip, Nrep, Arfgef3, Tasor, Plppr4, D5Ertd579e, Prag1, Daam1,
Dach1, Dapk1, Dapp1, Dcakd, Dcbld2, Dcstamp, Ddit4, Ddx10, Ddx4, Ddx43, Ddx46, Def6, Deptor, Dgka, Dgkg, Dhcr7, Dhrs3, Dhrs7b, Diaph1, Dip2c, Dipk1a, Dixdc1, Dlg3, Dmd, Dmxl2,
Dna2, Dnaja4, Dnmt3a, Dock10, Dock11, Dock5, Dock8, Dok3, Dolk, Dpp7, Dst, Dtna, Dusp4, Dynlt2b, Arhgef39, Dennd11, Eaf1, Rnase2a, Rnase2b, Ece1, Ech1, Ecm1, Edn1, Eefsec, Eepd1,
Egln3, Ehhadh, Elac1, Elovl5, Elovl6, Emc9, Emp2, Endod1, Enho, Eno1, Eno2, Entpd4, Entrep1, Epb41l2, Epcam, Ephx1, Ephx2, Eps8, Ermp1, Esd, Esr1, Esyt2, Etv1, Etv3, Eva1b,
Evl, Wfdc18, Eya4, Ezr, F11r, F5, Fabp1, Fabp4, Fabp7, Fads1, Fah, Fam107b, Fam149a, Fam168a, Fam20b, Fam20c, Fam234a, Fam89a, Far1, Fbp1, Fbxl14, Fbxl2, Fbxo32, Fbxo4, Fcgr1,
Fcgr2b, Fcgrt, Fchsd2, Fcrl2, Fem1b, Fez2, Ffar2, Fgd4, Fgd6, Fgl2, Fip1l1, Fkbp11, Fkbp1a, Fkbp2, Fkbp9, Flna, Flnb, Flot1, Flrt2, Flvcr1, Flvcr2, Fmnl1, Fmnl2, Fn1, Fnbp1,
Fnbp1l, Fnip2, Folr2, Foxk1, Fpr1, Fpr2, Frmd4a, Fry, Fscn1, Fstl1, Fyco1, Fzd4, G0s2, Gab1, Gab3, Gabbr1, Galnt2, Galnt3, Galnt4, Gas2l3, Gas6, Gask1b, Gbp8, Gchfr, Gcsh,
Gfi1, Gfra2, Gga2, Ggh, Ggta1, Git2, Gkap1, Gla, Glb1, Brwd3, GM11162, Wfdc17, Tmem35b, Usf3, Tasl2, Cyp4f37, Gmcl1, Gmip, Gna13, Gng11, Gng12, Gnpda1, Golm1, Got1, Gpat3,
Gpc1, Gpcpd1, Gpnmb, Gpr137b, Gpr155, Gpr183, Gpr27, Gpr34, Gpr84, Gprc5b, Gpsm3, Gramd4, Grap2, Greb1, Grhl1, Grk2, Grk3, Grk6, Gsdme, Gsg1, Gspt2, Gstk1, Gstm2, Gtpbp1, Guca1a,
Gxylt1, H2-Aa, H2-Ab1, H2-DMa, H2-Ea, H2-Eb1, H2-Ob, H2-Q6, H2-T24, Ifi44l, H2az1, H2bc21, Hacd1, Hal, Hamp, Haus2, Hbegf, Hck, Hdac9, Hdc, Hebp2, Herc4, Hexb, Hfe, Hibadh,
Hibch, Hic2, Hipk1, Hipk2, Hivep3, Hk2, Hk3, Hltf, Hmgn3, Hnmt, Hnrnpdl, Hnrnph1, Homer3, Hprt1, Hpse, Hspa12a, Htr2b, Htr2c, Hyou1, Icos, Id1, Id2, Id3, Ier3, Iffo1,
Ifi202b, Ifi204, Ifi44, Ifitm1, Ifitm3, Ifnar1, Ifnar2, Ift140, Ift25, Igf1, Igf1r, Igf2r, Igfbp6, Igflr1, Ighm, Igkc, Igsf3, Ikbip, Ikbkb, Ikzf1, Il10rb, Il11ra1, Il12b, Il13ra1, Il16,
Il17d, Il17ra, Il18, Il18rap, Il1r1, Il1r2, Il1rap, IL1F9, Il3ra, Il4i1, Il7r, Impa2, Impact, Ing2, Inhba, Inhbb, Inpp5a, Insl3, Insl6, Ints12, Ints6l, Ipmk, Iqgap2, Irf4, Isyna1,
Itga6, Itgae, Itgal, Itgam, Itgav, Itgb3, Itih5, Itln1, Itprip, Itpripl2, Itsn1, Ivd, Ivns1abp, Jak2, Kank3, Kat6b, Kazald1, Kbtbd8, Kcna3, Kcnab1, Kcne3, Kcnip4, Kcnk13, Kcnn3, Kcnn4,
Kctd12b, Kctd14, Kdelr3, Khdrbs1, Khk, Kif13a, Kif1a, Kif23, Kitl, Klf10, Klf11, Klf13, Klf7, Klhl13, Klhl15, Klhl17, Klhl5, Klk8, Klra2, Klrb1a, Klrb1b, Kmt2e, Krt19, Krt79, L1cam,
Lactb2, Lad1, Lama4, Lamc1, Lamp2, Lap3, Lasp1, Lat2, Lcor, Lcp2, Ldhb, Leng9, Lgals1, Lgals4, Lgals9, Lgi3, Lgmn, Lhfpl2, Lhpp, Lhx2, Lima1, Limk1, Lims2, Lipf, Litaf,
MGL1, Lman1, Lmnb1, Lmo2, Lmo4, Lonrf1, Lpar4, Lpin1, Lpxn, Lrch1, Lrg1, Lrig3, Lrp11, Lrp8, Lrpap1, Lrrc42, Lrrc8d, Lrrfip1, Lrwd1, Lsp1, Lsr, Lst1, Ltb, Ltb4r1, Ltbp3,
Ltc4s, Ly6e, Ly86, Lyl1, Lyn, Lyrm4, Lyst, Lyve1, Lzts3, Maf, Mafb, Magohb, Mak, Mamdc2, Man1a, Manba, Maob, Map3k3, Map3k5, Map4k2, Mapk14, Mapk6, Mapkbp1, Marchf4, Marcks,
Marcksl1, Marveld1, Marveld2, Masp1, Matk, Matn2, Mbnl3, Mbp, Mccc2, Mcf2l, Mcoln3, Mctp2, Mdc1, Me2, Mef2c, Mefv, Megf9, Meis1, Men1, Met, Metap1, Mettl14, Mfge8, Mfng, Mfsd11,
Mfsd6, Mgl2, Mgll, Mical1, Mical3, Mindy1, Mknk1, Mkrn1, Mlana, Mlkl, Mmd, Mmp12, Mmp13, Mmp14, Mmp19, Mmp2, Mmp9, MMU-MIR-24-1, Moap1, Mob3b, Mocs2, Mogs, Morf4l1, Mpzl1, Mreg,
Mrgpra2b, Mrpl33, Mrps28, Mrps6, Ms4a7, Msr1, Msx3, Mta3, Mtdh, Mtrex, Pwwp3a, Mxd1, Mycbp2, Myd88, Myh9, Myl12b, Mylip, Mynn, Myo1d, Myo5a, NAT6, Naglu, Naip2, Naip5, Nap1l1,
Nav1, Nceh1, Ncf4, Ncoa1, Ndc1, Ndrg1, Ndst1, Nedd4l, Nedd9, Neo1, Net1, Nfix, Ngly1, Niban1, Niban2, Nid1, Ninj1, Nkain1, Nlrx1, Noct, Notch1, Npas2, Npl, Npy, Ear1,
Ca2, Nr3c1, Nrcam, Nrip1, Nrn1, Nrp2, Nsmaf, Nt5e, Nucb1, Nudt4, Nudt9, Nup160, Nup210, Nup50, Nxt2, Oaf, Oas1a, Ocln, Ogfrl1, Oit3, Olfm4, Optn, Orm1, Osgin1, Otulinl,
Oxct1, Oxsr1, P2rx4, P2rx7, P2ry1, P2ry10, P2ry13, P3h2, Pag1, Palld, Pank1, Pank2, Paox, Papss2, Paqr7, Parp4, Parvg, Patj, Pbx1, Pcmtd2, Pdcd1lg2, Pde10a, Pde7a, Pde7b, Pde8b,
Pdgfa, Pdgfra, Pdia4, Pdia5, Pdlim4, Pdp1, Pdpn, Pdzd11, Pdzd8, Peli1, Peli2, Per2, Pf4, Pfn2, Pgbd5, Pgm2, Phgdh, Phka2, Phlda3, Phlpp2, Phyhd1, Pi4ka, Picalm, Pid1, Piga,
Pigo, Pik3ap1, Pik3r6, Pilra, Pilrb1, Pitpna, Pitpnm1, Pkdcc, Pkp2, Pla1a, Pla2g12a, Pla2g2d, Pla2g7, Plac8, Plagl2, Plau, Plbd1, Plcg2, Plcxd2, Pld1, Pld2, Pld4, Plekhf1, Plekho1, Plk2,
Plp2, Plpp2, Plpp3, Plscr1, Plxna1, Plxna2, Plxnd1, Pmepa1, Pmp22, Pnkd, Pnpla8, Pogz, Polr1h, Pom121, Pot1b, Ppic, Ppp1r12b, Ppp1r15b, Ppp1r3b, Ppp1r9a, Ppp2r1b, Ppp2r3a, Ppp3cb, Prdm1, Prex1,
Prkar1b, Prkar2a, Prkar2b, Prkca, Prkcb, Prkch, Prkd2, Prnp, Procr, Prok2, Prokr1, Prom1, Pros1, Prpf18, Prpf40a, Prps1, Prr5l, Prrc1, Prrg1, Prss46, Psmd8, Pstpip1, Pstpip2, Ptbp3, Ptger4,
Ptgir, Ptgr1, Ptgs1, Ptk2, Ptk2b, Ptpn12, Ptpn3, Ptpn6, Ptpra, Ptprc, Ptrh1, Pura, Pvr, Pwp1, Pwwp3b, Pxmp4, Pxylp1, Pygl, Qpct, Qsox2, Rab15, Rab27a, Rab29, Rab34, Rab38,
Rab3il1, Rab44, Raf1, Rai14, Ramp1, Ramp3, Rapgef5, Rarb, Rasa3, Rasa4, Rasgef1a, Rasgrp1, Rasgrp3, Rassf3, Rassf4, Rassf5, Rassf8, Rbl1, Rbms3, Rbmx, Rbp1, Rbp4, Rbpj, Rbpms, Rcan1,
Rcbtb1, Rcn1, Rcn2, Rcn3, Rdh13, Reep5, Reg3g, Rell1, Retnla, Rexo2, Rffl, Rgl1, Rgs18, Rgs19, Rgs2, Rgs7bp, Rhobtb1, Rhof, Rhoj, Rhou, Rhov, Rilpl2, Ripk3, Rmnd5a, Rnd3,
Rnf128, Rnf144b, Rnf19b, Rnf38, Rock2, RP23-141N19.11, RP23-154O12.1, RP23-175C13.1, RP23-184N11.4, RP23-205D10.4, RP23-211O23.2, RP23-309E11.3, RP23-317F9.2, RP23-338E5.2, RP23-344H22.1, RP23-346N8.2, RP23-354L12.1, RP23-357I14.1, RP23-459K15.9, RP24-180F1.3, RP24-252K15.1, RP24-83D23.1, Rpia, Rpl5, Rpn1,
Rps6ka1, Rps6ka5, Rpusd3, Rpusd4, Rragd, Rras2, Rrbp1, Rsbn1, Runx1, Runx2, Runx3, Ryk, S100a1, S100a4, S100a6, S100a8, S100a9, Samhd1, Sash3, Sbk1, Scarb1, Sccpdh, Scd1, Scgb1a1, Scgb3a2,
Scly, Scn1b, Scpep1, Sdc1, Sdc4, Sdf2l1, Sec14l2, Sec24d, Sel1l3, Selenon, Sell, Sema3e, Sema4a, Sema6d, Senp2, Septin3, Septin9, Serpina3g, Serpinb1a, Serpinb6b, Serpinb8, Sesn1, Sestd1, Sf3a2, Sft2d2,
Sgk3, Sh2b2, Sh3bgrl2, Sh3bgrl3, Sh3d19, Sh3glb1, Shmt1, Shprh, Sipa1l3, Sir2l1, Sirt7, Slamf7, Slamf8, Slc11a1, Slc12a2, Slc12a7, Slc16a1, Slc16a10, Slc1a2, Slc22a4, Slc24a5, Slc25a13, Slc26a11, Slc27a1, Slc29a3,
Slc2a1, Slc2a3, Slc30a4, Slc31a1, Slc31a2, Slc35b1, Slc35h1, Slc36a2, Slc37a2, Slc38a6, Slc39a2, Slc39a6, Slc41a1, Slc41a2, Slc43a2, Slc66a2, Slc6a12, Slc6a4, Slc6a8, Slc71a2, Slc7a11, Slc9a2, Slc9a9, Slco4a1, Slfn3,
Slfn4, Slfn5, Smad1, Smad3, Smarca5, Smarcal1, Smc6, Smpd1, Smpdl3b, Smurf1, Smyd2, Snn, Snord22, Snrk, Snx16, Snx7, Soat1, Socs6, Sorl1, Sort1, Sp4, Spcs2, Spdl1, Spef1, Speg,
Spint1, Spire1, Spn, Spred1, Spsb4, Sptlc2, Src, Srgn, Ssh2, Ssr1, Ssr3, St14, St6gal1, St6galnac4, St6galnac6, St8sia4, Stac2, Steap3, Steap4, Stfa2l1, Sting1, Stk10, Stk17b, Stk40, Stx11,
STXBP3A, Stxbp5, Svil, Syde2, Syne2, Syngr1, Synpo, Syt11, Tacc2, Taf4, Taf7, Taldo1, Tanc1, Tbc1d8, Tceal7, Tceal8, Tceal9, Tcf20, Tcf7l2, Tchh, Tenm4, Tent4b, Tent5c, Tes, Tex2,
Tfpi, Tfpi2, Tfrc, Tgfb2, Tgfbr1, Tgm2, Thbs1, Tia1, Tiam1, Tifab, Timd4, Timp1, Timp2, Tnfaip8l2, Tkt, Tle1, Tln2, Tlnrd1, Tlr1, Tlr2, Tm2d2, Tm7sf3, Tmcc3, Tmed3, Tmeff1,
Tmem144, Tmem154, Tmem158, Tmem176b, Tmem202, Tmem229b, Tmem26, Tmem37, Tmem41b, Tmem51, Tmem64, Tmlhe, Tmod3, Tmsb15b1, Tmtc2, Tnfrsf21, Tnfrsf23, Tnfsf14, Tns1, Tns3, Tns4, Tob1, Tob2, Top2b, Tor3a,
Tpm1, Tpra1, Traf1, Trem1, Trem2, Treml2, Treml4, Trib3, Trim2, Trim25, Trmt2a, Trp53i13, Trpv4, Tspan3, Tspan4, Tspan7, Tspo, Tst, Ttc3, Tuba4a, Tubb2b, Tulp3, Tulp4, Txnrd3, Tyro3,
U46068, Ubash3b, Ube2e2, Ubr1, Ucp3, Unc119, Upp1, Usp18, Usp45, Usp48, Usp6nl, Vash2, Vasn, Vav2, Vcam1, Vcl, Vegfa, Vps13b, Vps37b, Vps54, Vrk1, Vstm2a, Vwf, Was, Wfs1,
Wipi1, Wsb2, Wwc2, Wwtr1, X99384, Xbp1, Xdh, Xpc, Xpr1, Xylb, Yaf2, Yipf5, Ypel2, Ythdc1, Zbtb1, Zbtb34, Zbtb4, Zbtb44, Zc3h6, Zcchc7, Zcchc8, Zdhhc14, Zdhhc18, Zdhhc2, Zdhhc6,
Zeb1, Zscan26, Zfp277, Zfp280d, Zfp36l1, Zfp36l2, Zfp451, Zfp595, Zfp608, Zfp770, Zfp810, Zfyve27, Zhx1, Zmynd15, Zfp9, Zfp507, Znrf1, Znrf2, Zranb3
